Pseudopelade of Brocq
Homo sapiens, Enrichr library Rare Diseases GeneRIF Gene Lists

Set type: genes associated with a disease
Resource: https://www.ncbi.nlm.nih.gov/gene/about-generif

Genes (236):
GJA1, OVOL1, CXCL10, SPP1, FAS, GSTA1, STAT4, NECTIN4, AIRE, PPARG, PKP1, NR3C1, CXCL2, HLA-B, RAG1, MIR22, ABCC1, MBTPS2, GJB6, CTF1, HDAC9, DBI, IFIH1, TAP1, STX17,
NSDHL, TGM1, IL1RN, TRIM21, PTGDS, GGH, HLA-DQA1, IL2, SLC39A2, ESR2, TGFB1I1, ULBP3, AR, CLEC16A, KRT83, JAK1, CCL2, KLRK1, ABCD3, TSHR, HTRA1, MPZL3, RAG2, ANTXR1, EDA2R,
LIF, IL4R, RECQL4, IL1A, PPP1CB, ADRA1A, MCHR2, ATIC, MICA, IL13, CLDN1, HLA-DQB1, EBP, TXNRD1, TLR4, KITLG, CCR6, IL23R, SLC30A2, PDPN, DCAF17, IL6ST, NOTCH4, NUDT15, TGFB1,
TP63, ICOSLG, SERPINE1, AHSG, CYP19A1, KRT5, CXCL9, FCRL3, ITGB6, AFG2A, LIPH, ATM, COL4A1, NR3C2, CEP43, SHOC2, OVOL2, CTLA4, TRPV3, MIR203A, CTNNB1, PLCD3, SSB, TCHH, ESR1,
CDSN, NOS3, TNFSF13, KRT86, RBM28, IL17A, CHD7, TLR1, DSP, CBS, CCDC88B, TPMT, MTHFR, NF1, MC4R, HR, RO60, DKK1, FOXP3, OSM, IGF1, PTPN22, FCGR1BP, TTC7A, MC1R,
DSG4, WNT10A, KRT81, GSTM1, TLR9, FCGR1A, IKBKG, SHMT1, ABCD2, COL17A1, TYMS, CD200, POMC, XRCC3, SSPN, PAX1, C2, ALMS1, SHH, BCR, GSTT1, KRT75, HLA-C, NES, CXCR3,
ALX4, AREG, C5, HOXC13, PGF, TWIST1, TRAF1, IFNG, SLC39A4, NFKB2, IL6, TCN2, IHH, TNF, PGR, HDAC1, SMAD3, STUB1, BRAF, KRT15, PSIP1, CD34, RIN2, NOTCH3, LMNA,
EDNRA, SLC19A1, HLA-A, SLC5A11, ABCB1, EGFR, CDKN2A, SRD5A2, THRB, IL4, MC2R, TRPS1, LTA, SASH1, CKAP4, LEP, KIT, VCAN, KRT17, SRD5A3, SOCS4, HLA-DRB1, TNFSF13B, EPS8L3, IL12A,
VDR, KRT16, MIF, CXCL12, CCL17, IL21, CTBP1, DCLRE1C, IL1B, IL2RA, HSPA1B, CXCL1, ABCC2, IL18, STAMBP, BIRC5, RAD51, IKZF4, GNLY, TIRAP, IL16, SRD5A1, ATR, FPGS, FLG,
LTBP1, PDCD1, TUBB3, PRDX5, C4A, PRL, FOXN1, FASLG, GSDMD, ECHS1, HMGA2
